hydrolase activity
Drosophila melanogaster, Gene Ontology annotations

Catalysis of the hydrolysis of various bonds, e.g. C-O, C-N, C-C, phosphoric anhydride bonds, etc.

Identifier: GO:0016787
Parent terms: is a catalytic activity
Child terms with annotated genes: peptidase activity (482); hydrolase activity, acting on ester bonds (470); hydrolase activity, acting on glycosyl bonds (98); hydrolase activity, acting on ether bonds (5); hydrolase activity, acting on carbon-nitrogen (but not peptide) bonds (88); hydrolase activity, acting on acid anhydrides (463); hydrolase activity, acting on carbon-carbon bonds (4); hydrolase activity, acting on phosphorus-nitrogen bonds (5); hydrolase activity, acting on sulfur-nitrogen bonds (1); serine hydrolase activity (299); protein-phosphatidylethanolamide deconjugating activity (2); hydrolase activity, acting on carbon-sulfur bonds (1); palmitoyl hydrolase activity (6)
Aspect: molecular function
Further genes annotated only to more specific terms: 1241
Evidence codes: IBA biological aspect of ancestor; IDA direct assay; IEA electronic annotation; IKR key residues; ISS sequence or structural similarity; NAS non-traceable author statement

Genes annotated directly (4):
- Fign (Fidgetin): enables, ISS
- vanin-like (vanin-like): enables, NAS PMID:10501839
- t (tan): enables, IDA PMID:12486147
- Acyp2 (Acylphosphatase 2): enables, IDA PMID:12560098; IEA

Genes annotated directly: enables, IEA (371):
CG10195, CG3942, CG30375, CG32260, Tengl3, CG6839, CG10077, Mppe, Pp4-19C, CG30025, CG10333, CG10898, CG30082, CG9372, Idi, Est17, LysB, CG30283, CG32523, CG10477, l(3)72Dr, NT5E-2, CG8349, Cdc14, CG6462,
Jon65Ai, CG8353, DCP2, PTP-ER, Ptp4E, Tengl4, CG31265, modSP, CG4914, CG18371, Pp1-Y2, Pp2B-14D, CG7829, Dbp80, Mi-2, CG3700, pths, CG4752, CG3650, CG15534, Rs1, CG6738, mahe, CG13744, CG6041,
CG32755, mop, CG11619, CG10663, Sid, CG14780, Jon65Aii, CG3916, CG7378, CG8870, CG7432, snk, lds, Ser7, CG18179, bel, Tengl2, CG4968, CG1299, CG17110, CG33462, CG11403, CG4098, vas, CG32270,
Hsl, RecQ4, ssh, CG4613, CG34458, Ptp52F, CG8132, CG16717, CG13197, Upf1, Ser12, norpA, CG10764, CG34409, dob, PpD6, Jon99Ciii, Btnd, CG6048, CG32277, Sp212, Mkp, CG8170, CG30087, CG34290,
Pp1alpha-96A, CG11883, yip7, Dbp21E2, CG15533, CG11842, CG9649, CG42814, Tasp1, CG6865, hay, CG43336, CG6592, veil, CG17404, Pten, Xpd, Ser6, NTPase, Try29F, CG18735, CG10194, Rhau, Lar, CG8915,
CG4049, Jon66Ci, CG11668, CG32374, CG14062, DhpD, Acyp, CG6567, CG30083, CG2818, dom, CG5255, CG30062, Aps, CG8586, Erasp, CG32533, CG30286, mre11, KFase, CG4053, rnh1, CG30098, PLCXD, CG17109,
CG33459, Prp5, CG11843, mts, CG17234, CG8611, Jon65Aiii, ea, CG14892, CG17571, CG11313, Send2, CG10472, CG43742, Hel25E, Oscillin, CG4372, mRNA-cap, CG30103, CG30091, Rcd1, CG31205, Pp1-Y1, CG43110, CG11911,
CG12951, CG17477, CG11841, Rtel1, Ptp61F, CG14227, PpD3, sws, Prp16, CG16710, CG30088, CG9737, Jon25Biii, CG6951, Np, lambdaTry, CG4815, Jon66Cii, CG31219, Nadsyn, kz, l(2)k05911, CG8172, CG32344, CG6106,
obe, Cndp2, Tengl1, sfl, Jon65Aiv, sol, CG14760, PRL-1, l(2)37Cb, CG8299, EndoG, CG1304, CG42327, CG9631, Ptpmeg2, CG5246, Chd1, Mkp3, CG3795, l(3)72Dp, tst, PpV, Dcr-2, CG1773, Rm62,
CG32052, Jon99Fi, Apt1, CG30187, CG31220, CG30002, CG32271, Datp, PGAP5, CG7798, CG10089, CG30371, CG31954, CG34161, iPLA2-VIA, CG33461, Jon44E, TER94, Pp1-13C, CG33226, CG7542, Pp1-87B, CG6418, Corin, CG15771,
CG6733, CanA1, CG11597, Jon25Bii, CG32808, CG6726, CG9676, CG13430, CG17475, CG14642, CG11037, CG10041, mRpL46, Ddx56, CG42249, CG11052, Ptp36E, CRMP, Send1, Chd3, pit, Drep4, Notum, CG17239, CG1637,
CG11095, Cpsf5, CG16998, CG30288, CG33346, CG9294, CG30414, CG7878, CG5800, CG9143, CG1582, PpN58A, CalpA, CG11836, rdgC, CG10747, brm, CG31681, CG12917, CG16749, CG8492, sl, Sb, CG11529, RecQ5,
PpY-55A, CG7142, flw, CG7860, CG8329, CG12256, CG15528, CG10445, CG14118, CG3225, CG33458, Pez, puc, CG11670, CG10474, CG11912, Ser8, CG42813, CG32269, CG1827, CG11192, Mtr4, CG3819, CG8952, CG9733,
CG43335, CG14120, CG33159, CG5909, CG18636, CG18754, CG31269, CG10232, XNP, CanA-14F, Jon25Bi, betaTry, CG11664, bmm, Jon74E, Phae1, spirit, tpr, CG10469, CG33160, CalpB, Hel89B, kis, CG4927, Ptp99A,
CG3376, Ptpmeg, CG10405, teq, CG18180, ldbr, CG32376, CG30287, csw, CG6465, CG8128, CG3355, Phae2, Jon99Fii, PpD5, CG12567, CG10587, Dcps, CG12133, CG17065, CG30289

Genes annotated directly: enables, IBA (15):
- Ssl2 (Strictosidine synthase-like 2)
- CG3625 (uncharacterized protein)
- kraken (kraken)
- CG15820 (uncharacterized protein)
- CG5412 (uncharacterized protein)
- CG7582 (uncharacterized protein)
- CG11601 (uncharacterized protein)
- CG5707 (uncharacterized protein)
- CG7632 (uncharacterized protein)
- HINT1 (histidine triad nucleotide binding protein 1)
- CG11309 (uncharacterized protein)
- Hmu (Hemomucin)
- CG15879 (uncharacterized protein)
- CG5704 (uncharacterized protein)
- CG6149 (uncharacterized protein)

Shown not to apply (3):
- GNBP1 (Gram-negative bacteria binding protein 1): enables, IKR PMID:10827089
- GNBP2 (Gram-negative bacteria binding protein 2): enables, IKR PMID:10827089
- GNBP3 (Gram-negative bacteria binding protein 3): enables, IKR PMID:10827089
